Disease: primary autosomal recessive microcephaly 3
Species: Drosophila melanogaster
Database: Alliance of Genome Resources disease annotations
Description: A primary autosomal recessive microcephaly that has material basis in homozygous or compound heterozygous mutation in the CDK5RAP2 gene on chromosome 9q33.
Identifier: DOID:0070286
Synonyms: CDK5RAP2-RELATED CONDITION; MCPH3
Parent terms: is a autosomal recessive primary microcephaly
Evidence codes: IEA electronic annotation

Associated genes (1):
- cnn (centrosomin): implicated via orthology, IEA based on CDK5RAP2 (Hsa)
